GO term: methyltransferase regulator activity
Species: Canis lupus familiaris
Database: Gene Ontology annotations
Description: Binds to and modulates the activity of a methyltransferase.
Identifier: GO:0141107
Parent terms: is a enzyme regulator activity
Child terms with annotated genes: tRNA methyltransferase activator activity (1)
Aspect: molecular function
Evidence codes: IEA electronic annotation

Genes annotated directly (2):
- ASPSCR1 (ASPSCR1 tether for SLC2A4, UBX domain containing): enables, IEA
- PRDM14 (PR/SET domain 14): enables, IEA

Further genes annotated to more specific terms (1):
- TRMT112 (tRNA methyltransferase activator subunit 11-2)
